Organism: Mus musculus
Source: miEAA, TransmiR Transcription factors precursor

microRNAs (5):
mmu-mir-101c, mmu-mir-12188, mmu-mir-324, mmu-mir-5619, mmu-mir-8115

microRNA set: Daxx
